microRNA set: negative regulation of fatty acid oxidation (GO:0046322)
Species: Homo sapiens
Database: miEAA, GO Annotations indirect mature

microRNAs (88):
hsa-miR-383-3p hsa-miR-4691-5p hsa-miR-206 hsa-miR-541-3p hsa-miR-6779-5p hsa-miR-34b-3p hsa-miR-338-5p hsa-miR-6792-3p hsa-miR-7111-3p hsa-miR-1323 hsa-miR-5196-3p hsa-miR-519e-5p hsa-miR-138-5p hsa-miR-1247-5p hsa-miR-15a-5p hsa-miR-7110-3p hsa-miR-3910 hsa-miR-515-5p hsa-miR-524-5p hsa-miR-592 hsa-miR-1273h-5p hsa-miR-195-5p hsa-miR-6769b-3p hsa-miR-495-3p hsa-miR-124-3p
hsa-miR-6805-3p hsa-miR-4659b-3p hsa-miR-4723-3p hsa-miR-329-3p hsa-miR-642a-5p hsa-miR-6513-5p hsa-miR-1-3p hsa-miR-375-3p hsa-miR-7106-5p hsa-miR-506-3p hsa-miR-31-3p hsa-miR-103a-3p hsa-miR-4659a-3p hsa-miR-3689b-3p hsa-miR-16-5p hsa-miR-26b-5p hsa-miR-15b-3p hsa-miR-199a-5p hsa-miR-136-5p hsa-miR-6875-3p hsa-miR-4279 hsa-miR-5691 hsa-miR-30c-2-3p hsa-miR-8485 hsa-miR-335-5p
hsa-miR-548o-3p hsa-miR-105-5p hsa-miR-2276-5p hsa-miR-3714 hsa-miR-30c-1-3p hsa-miR-140-5p hsa-miR-148b-3p hsa-miR-3689a-3p hsa-miR-101-3p hsa-miR-6845-3p hsa-miR-101-5p hsa-miR-6089 hsa-miR-149-3p hsa-miR-6780a-5p hsa-miR-3183 hsa-miR-6892-3p hsa-miR-3913-5p hsa-miR-30b-3p hsa-miR-6883-5p hsa-miR-6884-3p hsa-miR-887-5p hsa-miR-4728-5p hsa-miR-362-3p hsa-miR-6134 hsa-miR-1228-3p
hsa-miR-15b-5p hsa-miR-654-5p hsa-miR-3122 hsa-miR-145-5p hsa-miR-6785-5p hsa-miR-3689c hsa-miR-6788-5p hsa-miR-4793-5p hsa-miR-450a-1-3p hsa-miR-3194-3p hsa-miR-6799-5p hsa-miR-615-3p hsa-let-7b-5p
